clotrimazole
Homo sapiens, DSigDB

Evidence: PubChem bioassay activity

Targets (38):
- CYP19A1 (cytochrome P450 family 19 subfamily A member 1): Potency 4.522 uM; Potency 6.859 uM
- PPARG (peroxisome proliferator activated receptor gamma)
- NR3C1 (nuclear receptor subfamily 3 group C member 1): Potency 7.2278 uM
- CYP2C9 (cytochrome P450 family 2 subfamily C member 9): Potency 0.3162 uM; Potency 1.0 uM
- KCNH2 (potassium voltage-gated channel subfamily H member 2): Potency 11.2202 uM
- TDP1 (tyrosyl-DNA phosphodiesterase 1): Potency 6.5131 uM; Potency 8.0524 uM; Potency 10.1374 uM; Potency 12.9953 uM
- NFE2L2 (NFE2 like bZIP transcription factor 2): Ratio Potency (uM) 8.15189 uM; Ratio Potency (uM) 10.5901 uM
- DRD1 (dopamine receptor D1)
- MAPK1 (mitogen-activated protein kinase 1): Potency 22.3872 uM; Potency 25.1189 uM
- CBX1 (chromobox 1): Potency 0.0084 uM
- CYP2D6 (cytochrome P450 family 2 subfamily D member 6 (gene/pseudogene)): Potency 10.0 uM
- SLC12A5 (solute carrier family 12 member 5)
- HIF1A (hypoxia inducible factor 1 subunit alpha): Potency 5.0119 uM
- GLP1R (glucagon like peptide 1 receptor): Potency 10.0 uM
- AHR (aryl hydrocarbon receptor): AhR Potency (uM) 2.54292 uM; AhR Potency (uM) 5.44827 uM
- TP53 (tumor protein p53): Potency 25.1189 uM
- KCNQ1 (potassium voltage-gated channel subfamily Q member 1)
- GPR55 (G protein-coupled receptor 55)
- CYP3A4 (cytochrome P450 family 3 subfamily A member 4): Potency 0.0316 uM; Potency 0.0501 uM; Potency 0.1259 uM
- AR (androgen receptor): AR Potency (uM) 11.3588 uM; Ratio Potency (uM) 11.4554 uM; Potency 13.8006 uM; AR Potency (uM) 15.956 uM
- ADRB2 (adrenoceptor beta 2): EC50_MICROM 4.69 uM
- ABCB1 (ATP binding cassette subfamily B member 1)
- ATXN2 (ataxin 2): Potency 25.1189 uM
- PPARD (peroxisome proliferator activated receptor delta): Potency 48.9662 uM
- TSHR (thyroid stimulating hormone receptor): Potency 39.8107 uM
- THPO (thrombopoietin): Potency 12.5893 uM
- BAZ2B (bromodomain adjacent to zinc finger domain 2B): Potency 22.3872 uM
- KCNK3 (potassium two pore domain channel subfamily K member 3)
- PPP1CA (protein phosphatase 1 catalytic subunit alpha)
- CYP1A2 (cytochrome P450 family 1 subfamily A member 2)
- NPSR1 (neuropeptide S receptor 1): Potency 5.0119 uM; Potency 7.9433 uM
- GMNN (geminin DNA replication inhibitor): Potency 14.3194 uM
- HSP90AA1 (heat shock protein 90 alpha family class A member 1): AC50_uM 0.195 uM
- KCNK9 (potassium two pore domain channel subfamily K member 9)
- NR1H4 (nuclear receptor subfamily 1 group H member 4): Ratio Potency (uM) 48.9662 uM
- CYP2C19 (cytochrome P450 family 2 subfamily C member 19): Potency 10.0 uM
- ESR1 (estrogen receptor 1): Potency 6.4418 uM; Ratio Potency (uM) 7.76062 uM; Ratio Potency (uM) 8.59031 uM; Potency 15.4845 uM
- HSPB1 (heat shock protein family B (small) member 1): Ratio Potency (uM) 22.8157 uM; Ratio Potency (uM) 36.0216 uM
